Enalapril maleate
Homo sapiens, DSigDB

Evidence: ChEMBL activity

Targets (1):
- KDM4A (lysine demethylase 4A): Potency 50118.7 nM
